Gene list: TG(22:1(13Z)/18:3(9Z,12Z,15Z)/22:5(7Z,10Z,13Z,16Z,19Z))
Species: Homo sapiens
Database: Harmonizome dataset HMDB Metabolites of Enzymes
Link: http://www.hmdb.ca/metabolites/HMDB51813
Set type: metabolite
Association: protein-metabolite associations by manual literature curation
Measurement: association by literature curation

Genes (34):
APOA1, APOA4, APOA5, APOB, APOC3, APOE, CD36, CEL, CES1, CETP, CPT1A, CPT1B, CPT2, DGAT1, DGAT2, LIPA, LIPC, LIPE, LIPF, LIPG, LPL, MGLL, MOGAT1, MOGAT2, MOGAT3,
MTTP, P4HB, PLB1, PNLIP, PNLIPRP1, PNLIPRP2, PNPLA3, PNPLA4, SLC27A1
